Gene list: mmu-miR-1982.2
Species: Mus musculus
Database: Enrichr library TargetScan microRNA 2017
Set type: predicted targets of a microRNA
Resource: http://www.targetscan.org/

Genes (1805):
Slc46a1, Ndfip2, Ranbp10, Zdhhc8, Ldb3, Sobp, Idh1, Prrt4, Fam170b, Dlgap1, Scrib, Serp1, Rarg, CARD17, Hoxb8, Klf3, Scml4, Nsun2, Gatad2b, Akap5, Thsd4, Abl2, Cul5, Bace1, Sdc3,
Leprotl1, Rnf114, Cftr, Hao1, Snx19, Pml, Ptpn20, Tbc1d22b, Dnal1, Etfrf1, Abca5, Gfpt1, Epb41l4b, Ddhd2, Tmem64, Spryd3, Prpf4b, Bcl2l2, Agxt, Nkx3-2, Ak3, Mga, Tdg, C10ORF76, Commd4,
Pds5b, Plxna2, Ipo9, Mybl2, Stx3, Polr3g, Prtg, Zcchc24, Pcsk7, Cyld, Tbc1d16, St3gal1, Lcmt2, Ipo13, Kif1a, Fndc3a, Wscd1, Thbd, Lsm12, ZNF764, Bcl6b, Mis18a, Fbxl9, Lif, Ppp4r3b,
Dnajc27, Igfbp3, Nalcn, Mex3a, Galnt4, Mn1, Lratd2, Setd3, Rgsl1, TVP23C, Igfbp2, Tnni1, Asb6, Kif1b, Nfix, Sytl4, Fbrs, Septin3, Rap2b, Epn2, Cylc2, Cldn23, Bclaf1, Mamld1, Osmr,
Cotl1, Morn4, Cox10, Timm23, Ccnd2, Zfp516, Nipa1, Lrrc15, Nrxn1, Plcxd3, Dusp19, Amer3, Pafah1b1, Mtch1, Psap, Hook1, Pmepa1, Vsir, Nsd2, Larp1b, Dnpep, Msto1, Rnf126, Hif1an, Ltb4r2, Ankrd52,
Col4a6, Arih1, Rab18, Dyrk1a, Nectin4, Adgrd1, Cluh, Tdrp, Ptar1, Bex4, Nfib, Tnks, Adarb1, Ptprt, Map7d3, Inpp5d, Ranbp6, Dnal4, Tns1, Slc5a2, Speg, Dclk1, Dse, Fxyd6, Vax1,
Clstn1, Prss8, Cxcl3, Dcaf5, Klk15, Mtf1, Cdh10, Plekha1, Nacc1, Cenps, Sos2, Cenpu, Icmt, Fstl3, Zfp667, Pip4k2c, Dytn, Mia3, Cant1, Ppp1r9a, Wdr64, Rims4, Ltk, Eif2ak3, Smc1a,
Rgs20, Hspa12b, Ctdspl, Slc25a32, Kcnd2, C14ORF28, Cdkn1a, Abcb8, Ak4, Fbxl18, Dgcr2, Tpr, Itsn2, Vat1l, Itk, Tns3, Ulk2, Tsn, Adam11, Polr2f, Snx18, Ccdc88c, Phf2, Cryaa, Nudt4,
Dnm2, Cdc42ep3, Plekhg5, Dcaf7, Mavs, Esyt3, Tfec, Egln2, Cxadr, Cpsf7, Shtn1, Slc5a12, Ccser2, Zfp3, Eln, Fignl2, Grid1, Slc60a1, Cog5, Fzd4, Sec63, Smarcc1, Socs1, Rtf1, Runx3,
C9ORF47, Ppp1r3c, Elk4, Fxn, Dsg2, Dlg3, Cox15, Prickle4, Sema3d, Blzf1, Ss18, Rnf112, Tgfbr1, Znfx1, Moxd1, Dpy19l3, Nhlrc1, Mapk1ip1l, Lep, Txndc5, Map2k6, Dagla, Sppl2b, Gstm5, Slc4a1,
Abt1, Ccdc6, Cdk14, Thbs2, Rnasek, Nav3, Appl1, Dusp9, Cox14, Sec61a1, Tmem121b, Bltp3a, Klhl3, Ptpn11, Zc3h8, Stx7, Bcl2l1, Rsl24d1, Mfsd6, Dok6, Slco3a1, Nmt1, Map1b, Enpep, Stard3,
Adamts4, Nudcd3, Vdac1, Tor1b, Trim35, ARRDC1-AS1, Rims3, Ppfia4, Ca13, Pou2f1, Rimbp2, Ccdc70, Foxo4, Mcts1, Psmb10, Nfia, Gtpbp1, Isx, Tmem167, Ap3m1, Csdc2, Kcnh7, Etv3l, CCL13, Vps13d,
Fhdc1, Ptgir, Sepsecs, Wnt7b, Tgfbr2, Ark2c, Dmwd, Acss1, Rab6b, Gmeb1, Dach1, Sez6l2, Ermn, Clic5, Tesk2, Trim40, Pyroxd1, Ptgfrn, Shpk, Atp2b4, Ablim3, Zmat3, Icos, Zswim4, Foxk2,
Cacng4, Slc39a11, Adgrf1, Vmp1, Prune1, Kif1c, Dusp4, Opcml, Inpp4b, B3gnt2, Lasp1, Gad1, Ttc9, Antxr2, Notum, Satb2, Gjb1, Psapl1, Tango6, Bmf, Bend7, Glipr2, Dpysl3, Ell3, Bcl2l12,
Nr2c2, Fmn1, Cd300lb, Aloxe3, Ulbp1, Iqcc, Alkbh1, Gprasp1, Kcnj14, Runx1, Fam43b, Ergic1, Tardbp, Cxcl9, Plekha8, Cul3, Wdr20, Spata19, Abca2, Pebp1, Lgsn, Pcdh15, Rnf103, Mysm1, Shank2,
Tub, Hgf, Khnyn, Prxl2b, Fryl, Cops8, Insm1, Dhx38, Zcchc3, Chd5, Inpp5k, Grin2b, Plau, Ky, Fto, Rdh10, Lsm11, C7ORF26, Rab11fip1, Tmie, Ikzf3, Spon1, Tmem268, Erc1, Rnf220,
Prss38, Zfp512, Hs6st3, Pgr, Plg, Ace2, Tbx19, C6ORF62, Nelfa, Il12b, Dock3, Cisd2, Zfp322a, Slc35f1, Recql5, Ecm2, Shc2, C5ORF63, Aunip, Pdk3, Tbc1d13, Efhd2, Tmem170b, Pdlim1, Cdk13,
Mmp20, Mmp25, Serpina5, Phf21a, Vstm4, Ptov1, Krtcap3, ZNF483, Stxbp1, Hes2, Col11a1, Cdk6, Ccdc149, Msl2, N4bp3, Sdk1, Chn2, Ankrd12, Ahnak, Fam171a1, Rbm14, Rassf8, Rab7, Laptm5, C1QTNF8, Cyb561d1,
Plekhm2, Homez, Yrdc, Nmt2, Clcn5, Ncr3-ps, Oser1, Cebpz, Rhobtb2, Zfp711, C11ORF95, Gpm6a, Tgm2, Iqce, Usp7, Rab3il1, Rbm20, Def8, Lsm14b, Lrch1, Sptbn2, Rbm18, Sh2d4b, G2e3, Selenoi,
Rab43, Srd5a3, Ubqln3, Fam163a, Zbtb49, Fxr2, Etf1, Erf, Steap4, Golt1b, ZNF286A, Lrrfip1, Wdr33, Slc12a3, Snca, Foxc1, Slc35a1, Ppil1, LINC01565, 4933427D14Rik, Ptger3, Medag, Zbtb5, Rap1gap2, Cxcl2, KIAA1147,
Scnm1, Dock4, Pappa2, Atosb, Cacna2d2, Ptprj, Entrep1, Gfap, Lrp10, Srrm3, Vgll3, Lrrc8a, C11ORF49, Pbx1, Slc6a6, Nod1, Alg2, Zfp445, Angel1, Adamts15, Crispld2, Plekhm3, Ogn, Dab2ip, Ppp1r3d,
Zfp664, Prdm15, Eepd1, Med22, Amot, Gimap6, Fbxo41, Rcbtb1, Pof1b, Ffar4, Pdcd1lg2, Atf6b, Dennd5b, Cntn4, Edar, Efr3a, Tvp23b, Spry3, Caprin1, Tbc1d20, Thap1, Irs2, Plag1, Tead1, Zer1,
Plcd3, Rhobtb3, Frmd4a, Irf9, Dusp29, Ctso, Wipf1, Ppm1a, Dcaf11, Ppp2r2c, Luzp2, Sc5d, Dhx8, Gli2, Kcmf1, Hacd1, Gfer, Rsrc2, Cit, Cfl2, Esr1, Rapgef5, Snx22, Klhdc10, Rps6ka3,
Setd1b, Fut9, Cd44, Fads6, Cipc, Ahsa1, Pard3b, Prr15l, Galnt13, Zfp428, Zdhhc3, Esm1, C6ORF47, Aqp2, Dync1li1, Pald1, Rb1cc1, Gpr61, Ola1, Fam13c, Trim25, Tpcn2, Man2a2, Usp13, Rtl5,
Mr1, Slc35a4, Slc40a1, Mcl1, Ppp2r5c, Slc12a2, Septin6, Ncapg, Ptpa, Fchsd1, Prkcz, Eea1, Chst15, Mki67, Rtp1, Ccbe1, Parg, TP53BP2, Hbs1l, Elavl3, Map4, Baiap2, ZNF783, Timm13, Ermap,
Itgb3, Tmem200a, Tcf21, Tle3, Arid4b, Sash1, Ap4e1, Kcne3, Col18a1, Bcl11b, ZSCAN31, Cdc42se2, Fzd7, Cfap263, Vezt, Npy1r, Lmbr1l, Fam107b, Tmem186, Ap5z1, Smad9, Calm3, Pamr1, Rgl1, Adamts2,
Slc35d2, Aasdhppt, Fam120a, Dhfr, Cadm1, Sgsh, Lamtor1, Cpeb3, Srf, C2ORF72, Cd47, Gcsam, Sfrp1, Tor1aip2, Dtwd2, ZNF621, Pde4a, Igf1r, Nudt19, Pop1, Rnf138, Jade2, Tspan2, C9ORF152, Tafa4,
Usp35, Cds1, Il1rl2, Agpat3, Tceanc2, Calml4, Adgrg3, Rer1, Gemin8, Zfp532, Smad4, Porcn, Sox4, Synrg, Kcnk15, Sec14l3, Mtpn, Ptbp3, Pgrmc1, Bcl2l11, Nebl, Tbc1d10a, Tex15, Wscd2, Tnfaip2,
Acbd5, Npvf, Dcun1d4, Shisa7, Adcyap1r1, Txlna, Gjb5, C9ORF129, Il36rn, Xpnpep3, Scgn, Lemd2, Rnf167, Uck1, Kmt5b, Brwd1, E2f2, Mbnl3, Bcl11a, ZNF644, Rbm4, LTO1, Klhl21, Elf5, Uck2,
Brd4, Mcc, Epb41l5, Ildr2, Syt7, Map3k5, Fgf23, Cst6, Brd3, Dennd6a, Nxph3, Cntnap2, Agap2, Sox13, Frat2, Nmd3, Celf3, Bmp8a, Lpp, Nckipsd, Nrg1, Slit1, Cbx6, Muc15, Mmp15,
Cited2, Hdlbp, DEFB103B, Ankrd55, Ccdc86, Ankef1, Nkx3-1, Nptx1, Faim2, Prkab2, Acaca, Cpap, Tram2, Ppargc1b, Peli2, Kcnmb2, Tpd52l2, Wbp1l, Kcnmb3, Kcna1, Btrc, Klf8, Lrriq1, Osm, Cytl1,
Adam19, Mras, Dnajc30, Lin7c, Wdr6, Zfp422, Pdgfb, Marchf3, Fbxo30, Caln1, Grik3, Gpr62, Adarb2, C16ORF82, Cdpf1, Arl4c, Timm17a, Eya1, Xpo7, Tbcel, P2ry1, Snap25, Osbpl11, Foxo3, Crip2,
C1ORF21, Tom1l2, Cavin1, Fbxl8, Dnajc8, Kif26b, Gclc, Btbd10, Cul4b, Pax3, Cemip, Hspa1l, Poc1b, C11ORF58, Nptn, Vapb, Tmem231, Cdc25a, Kmt2d, Bbx, Cep44, Sertad2, Gemin5, Neo1, Syngap1,
Rbm33, Maml3, Ogt, Ppara, Flrt2, Calb2, Kcng3, Zfp710, Sir2l1, Tmem235, Trib1, Emsy, Btbd18, Otud7b, Pbk, Sema5a, Cplx3, Gna14, Ubqln4, Vopp1, Phox2b, Hipk1, Zfp12, Avpr1b, Ctxn3,
Tmod2, Ythdf3, Phf14, Susd3, Tcf12, Gpr158, Itsn1, Cyp17a1, Fads2, Myo1h, Galr1, Atxn7l1, Rock1, Mtmr3, GALNT8, Lpl, Zmym4, Dok4, Tnpo3, Mafb, Nabp1, Dnajc5, Colq, Fut4, Fgfr3,
Crppa, Wdr26, Zfp319, Sema4d, Agrn, Cilp2, Adar, Adcy6, Uap1l1, Map3k7cl, Zbtb46, Zbtb2, Cyp19a1, Bcorl1, Tomm20, Smc5, Amotl1, Stc2, Gmnc, Mbd4, Mylip, Nlgn2, Adamtsl4, Bscl2, Slc31a2,
Gstm4, Taf9b, Ret, Ndrg1, Acad8, Lrrc10, C12ORF43, Vtcn1, Kcnj5, Vangl2, C6ORF223, Slc18a1, Stx2, Il2rb, Ano5, Hsd3b1, Ptp4a2, Cemip2, Phactr1, Slc7a1, Slc7a2, Rnf222, Creg2, Dpp4, Clasp1, Atp1b4,
Serpinf2, Rtkn2, Ca12, Rasl10b, Pclo, Gzf1, Prr12, Fam167a, Tef, Mest, Rd3, Rnf41, Agpat5, Kcnj12, Cda, Zc3h4, Prom2, Cers6, Scamp5, SNHG28, Sptb, Smg9, Lypd6, Frem2, Fntb,
Fam135a, Srek1ip1, Srgap2, Grb10, Relch, SERPINA4, Macroh2a2, Zfhx4, Dusp18, Rhov, Igf2r, Tent5a, Ankrd33b, Reep1, Arrdc4, Arhgap26, Syn1, Nkd1, Kmt2a, Vps37c, Cdh6, Rnf6, Mpc2, Soat1, Osbp,
Adra2b, Tspan9, Camk2b, Litaf, Hnrnpdl, Pdlim5, Hpcal4, Arl15, Cep164, Celf5, Spag17, Tbxas1, Sec62, Trarg1, Rbms3, Zfp704, Thrb, Spta1, Slc25a14, Scfd2, Tmem220, Pitpnm2, Rab33b, Chmp1a, Kdm7a,
Tbl1xr1, Rnf122, Rnf152, Fam199x, Sec31b, Ism2, Trim7, Mtrf1l, Pakap, Gpihbp1, Gpr26, Kansl1, Mpzl2, Slc45a3, Macrod2, Dnajc16, Myo5a, ZNF747, Fibin, Ttyh3, Nfasc, Lsamp, Gclm, Paqr7, Map7,
Zranb1, Zfat, Lpin1, Iqsec1, Eva1a, C1ORF226, Spata2, Farsb, Slc1a4, Map4k4, Ppp1r12b, Actr1a, Akt2, Slfn5, Capn10, Mcf2l, Vps37d, Ncoa5, Stam, Cnr1, Lsm14a, Rgmb, Cep350, Rpa4, Adcy1,
Vwa5b1, Tmem132b, Tnrc6b, Fmnl3, Xkr4, Virma, Zfp217, Mturn, Arfgef1, Ehd1, Pcdh7, Mb, Heca, Epha10, Nfic, Urb1, Zbtb7a, Zbtb41, Ppp1r9b, Plin1, Cables1, Nf2, Galnt9, Bend3, Dmp1,
Asic4, Olfm4, Nr5a2, Rxra, Rbak, Il17ra, Nlgn3, Glce, Kitl, Pdx1, Crem, Churc1, Znrf2, Tm9sf4, Dnajb2, Fam222a, Myoz2, Nuak1, Ywhab, Elovl6, Lmx1b, KIAA1217, Ggcx, PRAMEF4, Lrrc14,
Tmc8, Atxn1l, Igfbp5, Best3, Rgs3, Synpo2, Ccng2, CENPBD1, Foxn4, Pik3ip1, Poldip3, Bsdc1, Scarb2, Eif1, Iffo2, Sgtb, Gpsm2, Jmjd4, Dock5, Bahd1, Zic3, Zmiz1, Msl1, Pxdc1, Zc3hav1l,
Dcp1a, Prrx1, Myt1, Klhl1, Myof, Cnp, Slc6a1, Plcg1, Ptpn14, Nudt13, Stk38l, Slc22a15, Bcl9l, Lyl1, Rab9b, Ephb4, Zfp37, Dcp2, CHURC1-FNTB, Ttc23, Lrp12, Mapre1, Entpd2, Atad2b, Ripor1,
MCF2L2, Ncoa6, Erg, Pycr2, Pag1, Klf9, P3h1, Grhl1, Tfap2d, Esrra, Pex26, Bnc2, SLC2A14, C19ORF38, Acvr2b, Nipsnap2, Shisal1, Gk, Dtx3l, Pdpr, Actrt3, Cldn2, Rap2a, Rab37, Creb1,
Cacna1e, Acan, Grm3, Arap1, C7ORF71, EPPIN-WFDC6, Fam53c, Syt2, Gpr88, Gpr12, Pdpk1, Tln2, Sypl2, Eif4ebp2, Usp28, Zfp518b, Tut7, Tmem39b, Sgpl1, Fasl, Gfra1, Rab35, Sntb2, Gpam, H2bc21,
Tfcp2, Ace, Samd3, Hoxb7, Nxpe3, Lgi2, Fkbp10, Syngr1, Ttpa, Ide, Gosr2, Iglon5, Tmem87b, Nol3, Arc, Pde6g, Usp19, Fnta, Oas2, Bmpr2, Ndufa10, Stim1, Phactr2, Gabbr2, Ero1b, B3gnt5,
Mboat2, Inhbb, B4galt1, Cldn18, Kdm2b, Wnt1, Pgk1, Usp2, Ddhd1, Eeig2, Fbxl5, Slc35a2, Tmem97, Raph1, Jun, Gpsm3, Phf12, Rxrg, Nox1, Trim71, Slc30a2, Wdr5, Arl5b, Sypl1, Arsa,
Ric1, Slc12a8, Hip1, C2cd2, Grem1, Dip2b, HIST2H2BF, Adamts10, Sort1, Rufy2, Map3k13, Mpp2, Tmem161b, Strn, Mpv17, Metrnl, Chst3, Ablim1, Saxo6, Metrn, Luc7l2, Klf12, Klf13, Helz, Shb,
Stk16, Syt12, Srebf1, Add1, ZNF286B, Coa5, Rara, Plpp5, Rrp7a, Tcta, Sgms2, Dcun1d1, Usp37, Itpk1, Haus3, Fam20c, Cldn19, C22ORF46, Carm1, PRAMEF11, Palm, Galnt16, ARPC4-TTLL3, Onecut2, Tspan5, Clcn4,
Capn5, Wwtr1, Cep97, Gfod1, Kmo, C1ORF74, Cdx1, Tet3, Csnk1d, Prkaa2, Kdm3b, Rbbp8, Padi3, Gdpd4, Sub1, Tff3, Grsf1, Col23a1, Ccsap, Hsf5, KLK2, Pbrm1, Gabra3, Msrb3, Pacsin1,
Mlxipl, Sh2b1, Mxd4, Synj2bp, Borcs6, Col5a1, Slc16a6, Ssh3, Cep85l, Lrrc55, Kcnn3, Pstpip2, Sec14l4, Tmem86a, Ormdl3, Traf3, Golga1, Cd8a, Ccn4, Vma22, Cygb, Slc39a13, Rgs5, Zdhhc7, Alox15,
KIF4A, Slc25a25, Galntl5, Zxdc, Kcnip3, Slc16a9, Nudt9, Prkg1, Setdb1, Atxn3, Ctnnb1, Psmd3, Epdr1, Ankhd1, Ppp3cb, Rnase11, Nsl1, Krt40, Scn4b, POC1B-GALNT4, Hcn4, Npy2r, Megf10, Nolc1, Slc9a1,
Srgap3, Myo5b, Zfp652, Ncam1, Spata6l, Gatc, Sp6, Slc25a44, Abca1, Plxna4, Cdca4, Spats2l, Rmnd5a, Fuca1, Mmp14, Panx2, Vwa5a, Wdfy1, Ralgapa2, Ndst1, Tpd52, Cnot6l, Asxl2, Gnat1, Arhgap21,
Cd46, Elf3, Mau2, Ncs1, Paqr8, Galnt17, C6ORF132, Synpo, Psd3, Eps15, Btbd17, Sugp2, Zfp341, ISY1-RAB43, Snx27, Foxj3, Adamts3, Slc35b4, Pdk1, Arb2a, Slc25a22, Obscn, ZNF449, Zc3hav1, Pros1,
Maco1, Papola, Tmed9, Zc3h12d, Plaat1, SLC35E2B, Cog3, N4bp2l1, Rbl1, Fam120aos, Rimkla, Gab1, Lypd6b, Slc35e2, Adat1, Usp30, Spsb4, Rps6kl1, Trim66, Chst8, Nhlrc4, Mical2, Mrm1, Btg4, Hoxb4,
Fuz, Slc13a3, Gnb1l, Bicd2, Smg5, Lzts1, Ralgapb, Atrn, C5ORF30, Trak1, Trp53rkb, KIAA0355, Fbxl20, Arsi, Smad2, Pdyn, Sema3g, Mapk14, Zfp507, Phyh, Sfxn5, Unc119b, Ttbk2, Tppp, Igf1,
Bpnt2, Scn2b, Myl9, Dennd1a, Mprip, Pfkfb2, Drp2, Pomt2, Aplnr, Npnt, Pate1, Fcrla, Fbxo32, Ptprs, Tll2, Slc26a5, Hepacam, Bspry, Vwa8, Tet1, Rassf5, Nfya, Oga, Ipcef1, Samd12,
Dip2c, Ggps1, Rpl22, Krt77, Tulp4, Rest, Rab27b, Ifit2, Copg2, Pla2g3, Gtpbp10, Perp, Adgrl1, B3gnt9, Tox2, Zdhhc15, Xtbd1, Hspa12a, Uqcr10, Aff2, Osbpl8, Fech, C1qtnf7, Lpar5, Bmp8b,
Anapc11, Nanp, C19ORF48, Lrp2, Nedd4, Hipk2, Arhgef37, Cacna1b, Pxdn, Sdk2, Poldip2, Kctd16, Fez2, Ubn1, Pard6b, C8ORF34, Ppp1r17, Arrb1, Pou2f2, Crhr2, Tbc1d1, Jmy, Slc5a11, Gramd2a, Ccdc51,
Dgcr8, Napb, Gba1, Anks1b, Xkr5, Cpeb2, Glg1, Kif11, Mfng, Stk24, Prlr, Dzip1, Cdc42bpb, Stat5b, Npr3, Il22ra2, Zc3h6, Lrat, Haghl, Psd2, Nhlh1, Cux1, Creb3l2, Mief1, Pax5,
Wnt2, Desi1, Tmed7, Slc1a3, Map3k9, Auts2, Grin2a, Wdtc1, Upk1a, Asb5, St6galnac2, Pisd, Dync1li2, Dis3l2, Egflam, Adad2, Cc2d1b, Phip, Plekha7, Nucks1, Grk3, Ssr1, Notch1, Nf1, S1pr2,
Myrip, Sh3tc2, Tmem68, Nploc4, Dkk2, Vamp4, Amer1, Mc1r, Ccdc141, Chrdl1, Chst11, Larp4, Snx30, Mapre2, Pde11a, Zfp112, Arl10, Ppp6r3, Hr, Ntrk2, Larp4b, Kcnq5, Fkrp, ZNF282, Arpin,
Fkbp4, Pdzd2, H6pd, Natd1, Elfn2, Cyp7b1, Tspo, Celf6, Rad51b, Tbc1d4, Tmem91, Cds2, Cyria, Mkln1, Sox10, Mef2d, ZNF544, Tmprss2, Zic4, Arhgdia, Galnt10, Paip2b, Srrm4, Art4, Eno1,
Ets2, Colgalt2, Qsox1, Zc4h2, Sema6d, LINC00598, Atp9a, Mgat4a, Pi16, Rsf1, Akr1d1, Ednrb, Sox21, App, Ercc2, Ubash3b, Rbfox3, Pfkfb3, Szt2, C15ORF52, Ssh2, Trps1, Rbbp4, Smg1, Crtap,
Pla2g2f, Kl, Myrf, Mthfr, Got2, Ctdsp1, Hnrnpul1, Mapt, Rab11fip4, Extl3, Tsc22d3, Cd79b, Cep120, Dusp8, Elovl5, Tbx15, Ap1m2, Rassf6, Prr29, E2f3, Inka2, Prdm10, ZNF398, Cpne7, Polr1e,
Nfyb, Sfmbt2, Jam3, Tm7sf3, Tmem95, Wdr72, Bsn, Snx8, Triobp, Brap, Tmt1b, Atrnl1, Masp1, Rora, Slc25a2, Nprl2, Rfx8, C6ORF120, Lhfpl2, Ttll3, Ppp1r26, Tab3, Entrep2, Pcyox1, Fam81a,
LPA, Parp8, Cask, Aggf1, Mageb10-ps, Hic2, Ino80d, Grem2, Trim68, Scn9a, Klhl31, Ccdc85c, Tlk2, Map3k21, Gpi1, Dip2a, Golga4, Ccdc22, Endod1, Gga1, Ephb6, Prima1, Aifm2, Zfp775, C8ORF74,
C1ql1, Fam217b, Tead2, Mdga1, Cxcr1, Tmem59, Kdm6b, Rgs4, Kirrel2, Pitpnm3, Fbxo3, Gja5, Arrdc3, Snx29, Dnajc21, Nrip3, Ano1, Tll1, Kctd11, Nmnat2, Tcof1, Tnfaip1, Ltbp2, Appbp2, Slc36a1,
Zscan22, Rbfox2, Pkhd1, Nr2e1, Akap8, Slc2a3, Hspb8, Camk1d, Faxc, Naa30, Heyl, Tent5c, Fzd9, Rab11a, Aen, Cdk5r2, Fam124a, Slc16a1, Itpripl2, Afap1l1, Rap1gds1, C10ORF105, Fam135b, Sdr9c7
